# tRNA nucleoside ribose methylation

Organism: Danio rerio
Source: Gene Ontology annotations
Aspect: biological process
Evidence codes: IBA biological aspect of ancestor; IEA electronic annotation

The process that results in the modification of the sugar of a nucleoside in tRNA at the 2'O position.

Genes annotated directly (2):
- si:ch211-225b11.4 (si:ch211-225b11.4): involved in, IBA
- ftsj1 (FtsJ RNA 2'-O-methyltransferase 1): involved in, IEA

Identifier: GO:0002128
Parent terms: is a tRNA methylation
Child terms with annotated genes: wobble position ribose methylation (1)
